Organism: Homo sapiens
Source: Harmonizome dataset DisGeNET Gene-Disease Associations
Set type: disease
Association: gene-disease associations curated from genetic association studies
Measurement: genetic association by data aggregation from genome-wide association and other genetic association studies

Genes (111):
- MME (membrane metalloendopeptidase)
- FANCD2 (FA complementation group D2)
- CDKN2A (cyclin dependent kinase inhibitor 2A)
- LMO1 (LIM domain only 1)
- ATN1 (atrophin 1)
- RUNX1 (RUNX family transcription factor 1)
- ARHGAP24 (Rho GTPase activating protein 24)
- CACNG2 (calcium voltage-gated channel auxiliary subunit gamma 2)
- KMT2A (lysine methyltransferase 2A)
- JAK1 (Janus kinase 1)
- NFATC3 (nuclear factor of activated T cells 3)
- TALDO1 (transaldolase 1)
- SCLY (selenocysteine lyase)
- SHQ1 (SHQ1, H/ACA ribonucleoprotein assembly factor)
- YY1 (YY1 transcription factor)
- FLT3 (fms related receptor tyrosine kinase 3)
- TP73 (tumor protein p73)
- CBLL2 (Cbl proto-oncogene like 2)
- FGF23 (fibroblast growth factor 23)
- FBXW7 (F-box and WD repeat domain containing 7)
- RAP1GDS1 (Rap1 GTPase-GDP dissociation stimulator 1)
- MTAP (methylthioadenosine phosphorylase)
- CD34 (CD34 molecule)
- PRKN (parkin RBR E3 ubiquitin protein ligase)
- BCL2 (BCL2 apoptosis regulator)
- CD59 (CD59 molecule (CD59 blood group))
- TLX3 (T cell leukemia homeobox 3)
- IL3RA (interleukin 3 receptor subunit alpha)
- AKT1 (AKT serine/threonine kinase 1)
- IL7R (interleukin 7 receptor)
- CYLD (CYLD lysine 63 deubiquitinase)
- NRAS (NRAS proto-oncogene, GTPase)
- KHDRBS1 (KH RNA binding domain containing, signal transduction associated 1)
- PIK3CG (phosphatidylinositol-4,5-bisphosphate 3-kinase catalytic subunit gamma)
- IL7 (interleukin 7)
- CCND2 (cyclin D2)
- FCER2 (Fc epsilon receptor II)
- TLX1 (T cell leukemia homeobox 1)
- AFF3 (ALF transcription elongation factor 3)
- NOTCH3 (notch receptor 3)
- CD33 (CD33 molecule)
- KRT7 (keratin 7)
- TSN (translin)
- DLL4 (delta like canonical Notch ligand 4)
- NCAM1 (neural cell adhesion molecule 1)
- DUSP1 (dual specificity phosphatase 1)
- AFDN (afadin, adherens junction formation factor)
- KIT (KIT proto-oncogene, receptor tyrosine kinase)
- DNMT3A (DNA methyltransferase 3 alpha)
- CDKN2B (cyclin dependent kinase inhibitor 2B)
- SET (SET nuclear proto-oncogene)
- MRPL28 (mitochondrial ribosomal protein L28)
- CDC34 (cell division cycle 34, ubiquitin conjugating enzyme)
- HLA-G (major histocompatibility complex, class I, G)
- DLL1 (delta like canonical Notch ligand 1)
- ABCB1 (ATP binding cassette subfamily B member 1)
- JAK2 (Janus kinase 2)
- NXT1 (nuclear transport factor 2 like export factor 1)
- CD7 (CD7 molecule)
- IGFBP7 (insulin like growth factor binding protein 7)
- TAL1 (TAL bHLH transcription factor 1, erythroid differentiation factor)
- PIK3CA (phosphatidylinositol-4,5-bisphosphate 3-kinase catalytic subunit alpha)
- POGLUT1 (protein O-glucosyltransferase 1)
- BCR (BCR activator of RhoGEF and GTPase)
- CSF2 (colony stimulating factor 2)
- MUL1 (mitochondrial E3 ubiquitin protein ligase 1)
- NOTCH1 (notch receptor 1)
- PIK3CB (phosphatidylinositol-4,5-bisphosphate 3-kinase catalytic subunit beta)
- PLK1 (polo like kinase 1)
- PDGFRA (platelet derived growth factor receptor alpha)
- MLLT10 (MLLT10 histone lysine methyltransferase DOT1L cofactor)
- NUP98 (nucleoporin 98 and 96 precursor)
- MTTP (microsomal triglyceride transfer protein)
- CD3E (CD3 epsilon subunit of T-cell receptor complex)
- CDKN3 (cyclin dependent kinase inhibitor 3)
- CD47 (CD47 molecule)
- SULT1E1 (sulfotransferase family 1E member 1)
- PRKCA (protein kinase C alpha)
- LYL1 (LYL1 basic helix-loop-helix family member)
- IFNG (interferon gamma)
- SUB1 (SUB1 regulator of transcription)
- MAP3K8 (mitogen-activated protein kinase kinase kinase 8)
- SMAD3 (SMAD family member 3)
- PIK3CD (phosphatidylinositol-4,5-bisphosphate 3-kinase catalytic subunit delta)
- CCND3 (cyclin D3)
- ETV6 (ETS variant transcription factor 6)
- BAALC (BAALC binder of MAP3K1 and KLF4)
- PRDM16 (PR/SET domain 16)
- CD6 (CD6 molecule)
- STAT3 (signal transducer and activator of transcription 3)
- MYC (MYC proto-oncogene, bHLH transcription factor)
- TP53 (tumor protein p53)
- CRLF2 (cytokine receptor like factor 2)
- ABL1 (ABL proto-oncogene 1, non-receptor tyrosine kinase)
- JAK3 (Janus kinase 3)
- MEF2C (myocyte enhancer factor 2C)
- PHF6 (PHD finger protein 6)
- S100A4 (S100 calcium binding protein A4)
- CDK4 (cyclin dependent kinase 4)
- PSMB6 (proteasome 20S subunit beta 6)
- ASRGL1 (asparaginase and isoaspartyl peptidase 1)
- IRX3 (iroquois homeobox 3)
- LRSAM1 (leucine rich repeat and sterile alpha motif containing 1)
- FOXO3 (forkhead box O3)
- CTNNB1 (catenin beta 1)
- ARSA (arylsulfatase A)
- PAX5 (paired box 5)
- TFDP3 (transcription factor Dp family member 3)
- ATM (ATM serine/threonine kinase)
- CD99 (CD99 molecule (Xg blood group))
- HES1 (hes family bHLH transcription factor 1)

Gene list: Childhood T Acute Lymphoblastic Leukemia
Link: https://www.disgenet.org/browser/0/1/0/C0279583
